# TOPORS (TOP1 binding arginine/serine rich protein, E3 ubiquitin ligase)

Organism: Homo sapiens
Source: ChEA3 tissue library, fibroblast
Content: genes co-expressed with the factor in samples of this tissue

Co-expressed genes (300):
STYX PRPF40A SMC3 MRPS30 ESF1 RABEP1 DDX20 CHD9 PPIG PHF3 BOLA1 RLF RIF1 REST ATF7IP GINS2 HERC2P7 BDP1 KPNA4 MATR3 COIL AC000041.8 UPF2 MORC3 RP11-536P16.2
RANBP2 HMGB1P46 SNRPEP7 ZNF644 RP11-377K22.2 RLIM THAP7 RMND5A ZNF121 TRIP11 DST COX20P2 AC108059.2 BTBD7 RP11-23J9.6 GNL2P1 BCLAF1 USP34 U2SURP SET BRWD1 ECEL1P2 PPP1R3D SYCE1 CCDC59
SEPTIN10P1 RSRC2 EEA1 AC091304.1 CTD-2031P19.4 RPL41P5 HMGN2P23 AC090286.2 FRYL ARID4B CEBPZ RBM15 GOLGA4 SRSF3 XRCC5 APC HTATSF1 DCP2 BAZ2B SLF2 VEPH1 RPS15AP38 LUC7L3 APIP UBE3A
RRAGD RP11-283C24.2 ZC3H6 RP11-334A14.2 HOMER1 NSRP1 OR6K1P CCDC88A MRNIP LRRC37A7P RFC1 KIF5B PBDC1 SF3B1 RSL1D1 ZNF91 APPL1 ZFR FBXW7 NKAPD1 AKAP9 RP11-382A20.3 RGPD8 CHD1 MGA
BIRC6 EFCAB14P1 VAPA AC068657.2 SP4 DDX59 CEP85L ZNF770 RALGAPA1 MOB4 CTB-1144G6.5 TFAM UTP11 SMC6 FAM110C NRSN1 AGGF1 LZIC TXLNG ZDBF2 CEP295NL SEC62 PTPN2 SECISBP2 CCDC171
GPBP1 KDM5B DNTTIP2 FIP1L1 GTF2H2 RB1CC1 RANBP6 KIF5C CWF19L2 LIPA PPM1L RSF1 DICER1 CLASP2 SRRM1 LYAR BCL2L1 RBM25 AP001052.1 PPP4R2 CCDC34 KMT2E ELP3 RGPD5 GTF2F2
TULP4 SACS VMA21 SUPT16H CDKN2AIP TAOK1 TMEM170A RAD21 DNLZ CEP350 GCC2 MAP9 SUB1 RRM2B CEP290 CCDC112 KLHL11 DYRK2 SMARCA5 COX7B2 ZNF451 NAP1L2 LYRM7 NSD3 MED13
ZHX1 HNRNPC ALMS1 ZNF776 TGS1 KMT2A AC013399.3 H3-3B RP11-419L20.2 ANKRD12 KNOP1 ZNF24 NAA15 CALM1 SUPT20H EEF1E1 PPAT ING2 PANK3 MYT1L KAT7 KIF1B RBAK DDX6 TET2
CEP295 TMEM210 UBR1 RBM12B RP11-174N3.4 VRK1 YTHDC1 AC007365.4 RP11-624L12.1 GAPVD1 AEN KRT18P60 SNF8 KIDINS220 PPIL4 XPR1 RP11-321C24.4 IWS1 UBE2K GGNBP2 RBM27 UBR5 CSRNP3 NUP155 XIAP
DCLK1 ESCO1 CNTRL KRT18P24 FAT3 PPP1R12A CCSAP PCDHAC1 NDUFA5 PPM1D KIF21A SLC30A9 KIF1A CAMK4 MRPL42 UBE2D2 FEM1B ATE1 TPR SDAD1 WAPL PHF14 ZNF267 KIAA1586 ERCC6L2
HLTF KRTAP5-2 NDUFS1 RP11-449H3.3 PRP4K CHD8 SEPTIN3 RP11-132M7.2 DDHD1 RBBP8 NBPF9 MTREX TMEM161B EIF2S2 ZNF274 SLTM RPL3P13 TCEA1P2 GRK3 RPF1 RAB3IP CLCN4 RP11-34P1.2 BAZ1A AFTPH
RORA TCP1 CAND1 ZNF460 KRR1 NSL1 CCDC186 AGTPBP1 LRRFIP1 ZCCHC4 ZNF160 SFPQ RP3-476K8.4 AKAP7 RRP15 OXNAD1 CTDSPL2 RPF2 MCCC1 IL17RD TRIM33 USP6NL ZNF480 SLIRP MIS18BP1
